Transcription factor: ZFP14 (ZFP14 zinc finger protein)
Species: Homo sapiens
Database: ChEA3 tissue library, prostate
Content: genes co-expressed with the factor in samples of this tissue

Co-expressed genes (300):
ZNF506, ZNF793, ZNF493, ZNF333, TEX9, PLEKHA5, ZNF891, ZNF431, ZNF280D, MBD5, ZNF445, ZNF667, ABCA9, SMAD2, ZNF470, POU5F2, AGO3, FAM221A, FAM227A, HLA-DQA1, NIBAN3, CCDC125, FAM47E, ZNF347, ZNF26,
ZNF562, OLA1P3, ZNF233, FAM241A, NOPCHAP1, MAGI2, ASPA, ALG11, ZNF611, PDE6A, ABRAXAS1, FGF13, SLC35E3, GTF2IRD2, KLRD1, ZNF483, CLN5, RPAP2, ATXN3, FBXL20, CCDC30, SLFN12L, ODF2L, ZNF37BP, KIR3DX1,
CCDC122, ZNF382, ABCA6, SHPRH, N4BP2L2, ICA1L, PCDHA4, WTIP, ZNF814, GABPB2, CRYBB2P1, LRCH3, C12orf76, ZNF383, KLF8, TPH2, EFHC1, TCAF2, HOOK3, WDPCP, CATSPER2, ATP9B, AL023806.1, ZNF283, CYB5R5,
ZNF519, CTD-2245F17.3, ERVW-1, SPEF2, ZDHHC15, B4GALNT2, FSIP2, MIPOL1, RP11-455G16.1, KLHL6, RPS6KA5, MDM4, HELB, MPV17L, TBCK, ZNF568, SLC60A2, ACOT11, MTO1, ZNF670-ZNF695, GPALPP1, CFLAR, KYNU, CDKL5, GPR155,
FRK, AKR1B15, ORC4, ZNF224, GK5, DMAC2L, KPNA5, CTD-2554C21.2, ARL17B, RP11-124L9.2, INTU, RP11-10O17.1, SLC27A5, ZSCAN30, MTRFR, CEP43, RP11-307A17.2, EFCAB6, OPHN1, AC073333.1, WHAMMP2, SFT2D2, BAZ2B, ZNF439, ZBTB25,
REL, NEDD4, SPATA6L, TMEM45A, TTC7B, CARD8, ZNF549, NPHP3, LRRC57, REV3L, MACROD2, ZNF426, GSG1, C8orf34, C4BPB, ARID1B, APOL4, RP5-1000K24.2, HYKK, GALR1, SBF2, NPAP1, LRP2BP, WHAMMP3, ZC3H11D,
ZNF37A, AMN1, TMEM192, CHST12, NXNL2, ZNF660, DRC8, HTN1, CYB5R4, BBIP1, CA5B, CC2D2A, SSTR2, CAPS2, DPY19L2P2, ZNF850, DNAL1, ANKLE1, TSPAN10, ANKRD36, ZNF268, SLC14A2, ZNF713, GLIPR1L2, SCAI,
AP4S1, STK33, MCF2L2, SHC4, KCNE4, CSPG4P12, DDHD1, NKTR, TOGARAM2, KATNAL2, TMEM212, GPR82, INTS6, HINFP, RP11-226E21.4, ASB3, C4orf36, ALPK1, TRMT9B, BLOC1S6, KRABD5, ITK, TIGD1, ZNF665, ZNF529,
ZNF546, TCTN1, ZNF587, ZNF321P, HERC2P5, CACNA1A, TVP23C, ASTN2, RP11-9J18.1, AL136097.1, PTCHD1, HERC2P8, MED28, TET2, GADL1, ARL10, ZNF200, SULT1B1, RABGAP1L, POC1B, PBX1, LINC02898, ZNF440, C5AR2, EYS,
ADAM32, TAF8, ZNF587B, ZNF264, CA5A, TMC2, CCDC171, PHC3, NOTCH2NLA, KIAA1328, ZNF621, ZNF8, RP11-153M7.3, CNKSR3, PRDM5, INO80C, ZNF557, CEP112, DPY19L3, CCDC66, HTN3, PCDHGA8, ZNF141, GOLGA2P5, ZNF844,
ZNF471, GPLD1, ZNF234, FAM228B, CFAP54, ZNF774, MYO9A, ABCC9, RP11-308D16.2, ACSM2A, MYORG, ATM, MORC4, ZNF527, HERC2P9, NTRK3, LHFPL5, UNC80, ANKRD44, PARP15, IGSF6, PREX2, SSBP2, ZNF875, CTC-281F24.3,
CPLANE1, KIAA2012, ZNF708, UBN2, NRDE2, IGFL4, XAF1, C2CD3, COL28A1, ZNF674, PPP2R2B, RYR3, ADCY2, RORA, ABI2, ACTR3C, ZNF345, PAPPA, TBC1D8B, THAP6, NPIPB4, ZNF780B, CACNB4, RAD51D, CACNG8
